Organism: Mus musculus
Source: Gene Ontology annotations
Aspect: biological process
Evidence codes: IEA electronic annotation; ISO sequence orthology

Genes annotated directly (2):
- Nrg1 (neuregulin 1): involved in, ISO
- Tspo (translocator protein): involved in, ISO; IEA

GO term: negative regulation of corticosterone secretion
Any process that stops, prevents or reduces the frequency, rate or extent of corticosterone secretion.
Identifier: GO:2000853
Parent terms: is a negative regulation of glucocorticoid secretion; is a regulation of corticosterone secretion
Regulates: negatively regulates corticosterone secretion
